Organism: Homo sapiens
Source: DisGeNET, all sources
Class: Anatomical Abnormality

Score 0.3 or more (1):
- HOXD10 (homeobox D10)

Score 0.1 to 0.3 (8):
- ATRX (ATRX chromatin remodeler)
- CHRNG (cholinergic receptor nicotinic gamma subunit)
- DHCR7 (7-dehydrocholesterol reductase)
- PMP22 (peripheral myelin protein 22)
- PLA2G6 (phospholipase A2 group VI)
- VPS33B (VPS33B late endosome and lysosome associated)
- ERMARD (ER membrane associated RNA degradation)
- VIPAS39 (VPS33B interacting protein, apical-basolateral polarity regulator, spe-39 homolog)

Disease: Talipes Calcaneovalgus
UMLS: C0152237
